# Ascorbate oxidases (ASOX)

Organism: Drosophila melanogaster
Source: FlyBase gene groups

Members (1):
- Mco1 (Multicopper oxidase 1)

Identifier: FBgg0001692
Parent terms: subgroup of Diphenol oxidoreductases, oxygen as acceptor (OXRDPO)
